Organism: Mus musculus
Source: TFLink, small-scale evidence

Targets (10):
- Bmp2 (bone morphogenetic protein 2): inferred by curator [TRRUST]; PMID 12084724, 29087512
- Col2a1 (collagen, type II, alpha 1): inferred by curator [TRRUST]; PMID 29087512, 12925604
- Creld2 (cysteine-rich with EGF-like domains 2): inferred by curator [TRRUST]; PMID 24019898, 29087512
- Dsg4 (desmoglein 4): inferred by curator [TRRUST]; PMID 29087512, 18692037
- Id2 (inhibitor of DNA binding 2): inferred by curator [TRRUST]; PMID 29087512, 22421219
- Id3 (inhibitor of DNA binding 3): inferred by curator [TRRUST]; PMID 21975932, 29087512
- Ifi204 (interferon activated gene 204): inferred by curator [TRRUST]; PMID 29087512, 15557274
- Nr2e1 (nuclear receptor subfamily 2, group E, member 1): inferred by curator [TRRUST]; PMID 9748228, 29087512
- Ovol2 (ovo like zinc finger 2): inferred by curator [TRRUST]; PMID 29087512, 23319585
- Smad6 (SMAD family member 6): inferred by curator [TRRUST]; PMID 29087512, 10692396

Transcription factor: Smad5 (SMAD family member 5)
